Organism: Sus scrofa
Source: Gene Ontology annotations
Aspect: biological process
Evidence codes: IEA electronic annotation

Genes annotated directly (1):
- NUDT15 (nudix hydrolase 15): involved in, IEA

Further genes annotated to more specific terms (1):
SAMHD1

GO term: purine deoxyribonucleoside triphosphate catabolic process
The chemical reactions and pathways resulting in the breakdown of purine deoxyribonucleoside triphosphate, a compound consisting of a purine base linked to a deoxyribose sugar esterified with triphosphate on the sugar.
Identifier: GO:0009217
Synonyms: purine deoxyribonucleoside triphosphate breakdown; purine deoxyribonucleoside triphosphate catabolism; purine deoxyribonucleoside triphosphate degradation
Parent terms: is a purine nucleoside triphosphate catabolic process; is a purine deoxyribonucleoside triphosphate metabolic process
Child terms with annotated genes: dGTP catabolic process (2); dATP catabolic process (1)
